Gene list: Thyrotoxicosis
Species: Homo sapiens
Database: Harmonizome dataset CTD Gene-Disease Associations
Description: A thyroid gland disease that is characterized by excess thyroid hormone. (Human Disease Ontology, DOID_7997)
Link: http://ctdbase.org/detail.go?type=disease&acc=MESH:D013971
Set type: disease
Association: gene-disease associations by manual literature curation
Measurement: association by literature curation

Genes (16):
MTHFR, TSHR, TSHB, THRB, SLC5A5, GJA5, THRA, CDA, PTGS2, CASP3, GFAP, AGT, MMP2, DIO1, AMY1A, ODC1
